ZNF771 (zinc finger protein 771)
Homo sapiens, ChEA3 tissue library, muscle

Content: genes co-expressed with the factor in samples of this tissue

Co-expressed genes (300):
TMEM160 ANTKMT NDUFAF8 SAC3D1 FBXL15 SCAND1 TSR3 DOHH C8orf82 MZT2B LRP3 MBD3 ABHD17A DNAJC30 DNLZ METTL26 METRN TMUB1 MRPS12 PDF MCAT NR2F6 NUBP2 SLC33A2 ZNHIT2
PPP1R37 RPS19BP1 TRAPPC5 CCDC85B C1orf122 POP7 LAMTOR1 CLPP PEX16 GADD45GIP1 POLR2E HSPBP1 ZNF579 TIMM13 TSSC4 SCO2 INAFM1 CTU2 UBALD1 MAP2K2 ZNF787 MRPS34 ATP6V0C RPUSD1 JTB
SLC39A3 SDHAF1 KIAA2013 WDR18 OGFOD3 NME3 TMEM187 BORCS6 ANKRD54 MED16 NELFB FLYWCH2 DDX49 PIN1 RPUSD2 UBE2J2 TBL3 ABHD8 NT5C REX1BD OXLD1 RBM42 TMEM250 HGH1 ISOC2
FBXL8 B4GALT2 MIIP DDT IRF2BP1 TMED1 ZMYND19 TST TPGS1 PAOX C19orf25 NTHL1 MRPL4 TIMM29 MEPCE SSNA1 CCDC106 RNASEH2C TOLLIP MON1A SELENOO ZBTB45 AKR7A2 SLX9 AURKAIP1
DNPH1 SLC66A2 NDUFS6 RP11-80H5.5 GCAT TP53I13 MPST GPAA1 TNIP2 PSMB10 TMEM175 GPX1 R3HDM4 AKT1S1 RFNG INTS5 TMEM147 SSBP4 TRABD IMP4 MLST8 THAP8 UQCC3 EPN1 MRPL28
RAB5IF NCBP2AS2 THAP7 NSUN5 FAAP20 PEMT INTS15 FIZ1 COMTD1 MRPL12 MAP1LC3A TMEM238 EMC8 NUDT16L1 HOMER3 CENPB TIGD5 LRRC14 HRAS SHARPIN SIRT6 ZNF414 JOSD2 CA5BP1 TAF6L
POLR2L FDX2 FPGS ALG3 MVB12A TARBP2 HPS6 CISD3 ZNF408 CCR10 BCAT2 IMP3 CD320 TMEM121 MRPS26 SLC61A1 BAD CDC34 ZNF358 DGCR6L BLOC1S4 TPRA1 GIPC1 HSD11B1L CTU1
WDR13 TRMT61A E4F1 CCDC107 FAM174C RAB24 SRM EXOSC4 MTHFSD CSNK1G2 ATAD3A DHRS4L2 PPP1R16A RAB40C ZNF444 MAP1S PWWP2B YIF1A BOP1 ALDH16A1 MSRB2 CHLSN PPDPF EI24 EMC6
CARD19 PSMC5 C11orf68 CHMP6 RHBDD3 YJU2 ZNF524 CITED4 B4GALT7 TRIR MZT2A NAGPA B3GALT6 XKR8 CST3 ZFTRAF1 ATP5F1D GNA11 SCYL1 NICOL1 RPS6KA4 UFSP1 GLI4 ADPRS CARS2
RABGGTA ADISSP TMEM203 TUSC2 NDUFAF3 URM1 HINT2 ABHD16B PTDSS2 MRPL11 FKRP ALKBH4 SURF2 ALKBH7 SSU72 LMAN2L ZC3H3 SURF1 TMEM219 TMEM259 ARL2 SLC2A4RG RRP9 TBCB MRM1
PEX39 PMPCA MGMT NFKBIB FRAT1 KPTN ZNF865 TMEM222 UQCC4 STK11 CTB-50L17.10 NFKBIL1 EGLN2 ZNF428 EVI5L FBXW5 PUSL1 SMIM29 NAXE PQBP1 LRFN3 TBCC TRAPPC6A NPDC1 MPG
ABHD14A TPRN BTBD2 LYPLA2 DHRS4 FAH DMAC2 PXMP2 BABAM1 DDX28 TUSC1 DCXR TKFC TMEM205 PEX10 ADRM1 ZNF777 ADCK5 UROS SPR PSMA7 BRI3 PRDX5 C1orf56 SGTA
